# QUINESTROL

Organism: Homo sapiens
Source: Probes & Drugs

Targets (11):
- AR (androgen receptor): biochemical pActivity 5.77
- ESR1 (estrogen receptor 1): agonist, modulator; biochemical pActivity 6.21
- ESR2 (estrogen receptor 2): agonist; drug target
- GAA (alpha glucosidase): biochemical pActivity 4.25
- LMNA (lamin A/C): biochemical pActivity 6.62
- MAPK1 (mitogen-activated protein kinase 1): biochemical pActivity 4.45
- MAPT (microtubule associated protein tau): biochemical pActivity 4.55
- NR3C1 (nuclear receptor subfamily 3 group C member 1): biochemical pActivity 7.01
- PGR (progesterone receptor): biochemical pActivity 6.66
- PTPN11 (protein tyrosine phosphatase non-receptor type 11): biochemical pActivity 5.05
- SKA: biochemical pActivity 5.58
